PRIMIDONE
Homo sapiens, Enrichr library DGIdb Drug Targets 2024

Set type: protein targets of a drug or compound
Resource: https://dgidb.org/

Genes (30):
- GABRB1 (gamma-aminobutyric acid type A receptor subunit beta1)
- GRIA2 (glutamate ionotropic receptor AMPA type subunit 2)
- SCN7A (sodium voltage-gated channel alpha subunit 7)
- SCN5A (sodium voltage-gated channel alpha subunit 5)
- GABRP (gamma-aminobutyric acid type A receptor subunit pi)
- GABRA4 (gamma-aminobutyric acid type A receptor subunit alpha4)
- SCN10A (sodium voltage-gated channel alpha subunit 10)
- GABRB2 (gamma-aminobutyric acid type A receptor subunit beta2)
- GABRG2 (gamma-aminobutyric acid type A receptor subunit gamma2)
- CHRNA4 (cholinergic receptor nicotinic alpha 4 subunit)
- GABRA2 (gamma-aminobutyric acid type A receptor subunit alpha2)
- SCN3A (sodium voltage-gated channel alpha subunit 3)
- SCN11A (sodium voltage-gated channel alpha subunit 11)
- SCN9A (sodium voltage-gated channel alpha subunit 9)
- GABRB3 (gamma-aminobutyric acid type A receptor subunit beta3)
- GABRD (gamma-aminobutyric acid type A receptor subunit delta)
- SCN1A (sodium voltage-gated channel alpha subunit 1)
- GABRA5 (gamma-aminobutyric acid type A receptor subunit alpha5)
- GABRA3 (gamma-aminobutyric acid type A receptor subunit alpha3)
- GABRE (gamma-aminobutyric acid type A receptor subunit epsilon)
- SCN2A (sodium voltage-gated channel alpha subunit 2)
- GABRA6 (gamma-aminobutyric acid type A receptor subunit alpha6)
- CHRNA7 (cholinergic receptor nicotinic alpha 7 subunit)
- SCN8A (sodium voltage-gated channel alpha subunit 8)
- GABRG1 (gamma-aminobutyric acid type A receptor subunit gamma1)
- GRIK2 (glutamate ionotropic receptor kainate type subunit 2)
- GABRA1 (gamma-aminobutyric acid type A receptor subunit alpha1)
- GABRQ (gamma-aminobutyric acid type A receptor subunit theta)
- SCN4A (sodium voltage-gated channel alpha subunit 4)
- AR (androgen receptor)
